Organism: Homo sapiens
Source: Probes & Drugs

Targets (12):
- PTPN11 (protein tyrosine phosphatase non-receptor type 11): biochemical pActivity 5.5
- THRB (thyroid hormone receptor beta): biochemical pActivity 5.85
- NFKB1 (nuclear factor kappa B subunit 1): biochemical pActivity 5.45
- ADRB3 (adrenoceptor beta 3): biochemical pActivity 4.83
- ADRB1 (adrenoceptor beta 1): antagonist; biochemical pActivity 7.75; cellular pActivity 8.28; drug target
- ADRB2 (adrenoceptor beta 2): antagonist; biochemical pActivity 5.75; cellular pActivity 6.6
- CHRM1 (cholinergic receptor muscarinic 1): biochemical pActivity 7.8
- KMT2A (lysine methyltransferase 2A): biochemical pActivity 4.4
- ALOX12 (arachidonate 12-lipoxygenase, 12S type): biochemical pActivity 5.2
- APEX1 (apurinic/apyrimidinic endodeoxyribonuclease 1): biochemical pActivity 4.4
- LMNA (lamin A/C): biochemical pActivity 7.3
- MEN1 (menin 1): biochemical pActivity 4.4

Compound: BISOPROLOL
